GO term: cellular response to heat
Species: Homo sapiens
Database: Gene Ontology annotations
Description: Any process that results in a change in state or activity of a cell (in terms of movement, secretion, enzyme production, gene expression, etc.) as a result of a heat stimulus, a temperature stimulus above the optimal temperature for that organism.
Identifier: GO:0034605
Synonyms: cellular response to heat stress
Parent terms: is a response to heat; is a cellular response to stress
Child terms with annotated genes: mRNA export from nucleus in response to heat stress (2); cellular heat acclimation (5)
Aspect: biological process
Evidence codes: IBA biological aspect of ancestor; IDA direct assay; IEA electronic annotation; IMP mutant phenotype; ISS sequence or structural similarity; NAS non-traceable author statement; TAS traceable author statement

Genes annotated directly (34):
- ANO1 (anoctamin 1): involved in, ISS (causally upstream of intracellularly calcium-gated chloride channel activity; occurs in sensory neuron of dorsal root ganglion); IEA
- ATXN3 (ataxin 3): involved in, ISS
- BAG3 (BAG cochaperone 3): involved in, IDA PMID:26159920
- CLPB (ClpB family mitochondrial disaggregase): involved in, IDA PMID:2745427; IBA
- DAXX (death domain associated protein): involved in, IDA PMID:15016915
- DHX36 (DEAH-box helicase 36): involved in, IDA PMID:18854321
- DNAJB1 (DnaJ heat shock protein family (Hsp40) member B1): involved in, IDA PMID:9499401
- EEF1D (eukaryotic translation elongation factor 1 delta): involved in, IMP (happens during cellular response to heat) PMID:21597468
- FGF1 (fibroblast growth factor 1): involved in, IDA PMID:12746488
- HDAC6 (histone deacetylase 6): involved in, TAS
- HIKESHI (heat shock protein nuclear import factor hikeshi): involved in, IDA PMID:22541429
- HMOX1 (heme oxygenase 1): involved in, IMP PMID:21597468
- HSF1 (heat shock transcription factor 1): involved in, IDA PMID:10359787; IDA PMID:10413683; IDA PMID:10747973; IDA PMID:11514557; 16 more
- HSP90AA1 (heat shock protein 90 alpha family class A member 1): involved in, IBA; IEA
- HSP90AB1 (heat shock protein 90 alpha family class B member 1): involved in, IBA; IEA
- HSPA1A (heat shock protein family A (Hsp70) member 1A): involved in, IDA PMID:24061851; IDA PMID:9499401
- HSPA1B (heat shock protein family A (Hsp70) member 1B): involved in, IDA PMID:24061851
- HSPA6 (heat shock protein family A (Hsp70) member 6): involved in, IMP PMID:21597468; IDA PMID:24061851; IEA
- HTRA2 (HtrA serine peptidase 2): involved in, IDA PMID:10971580
- IER5 (immediate early response 5): involved in, IDA PMID:25816751
- IL1A (interleukin 1 alpha): involved in, IDA PMID:12746488
- MAPT (microtubule associated protein tau): involved in, TAS (occurs in CNS neuron (sensu Vertebrata)) PMID:26363795
- PDCD6 (programmed cell death 6): involved in, IDA PMID:21122810
- PRKACA (protein kinase cAMP-activated catalytic subunit alpha): involved in, IDA PMID:21085490
- SLU7 (spliceosome associated SLU7): involved in, IDA PMID:21122810
- STUB1 (STIP1 homology and U-box containing protein 1): involved in, ISS (occurs in cerebral cortex neuron); IEA
- SUMO1 (small ubiquitin like modifier 1): involved in, IDA PMID:11514557
- TCIM (transcriptional and immune response regulator): involved in, IDA PMID:17603013
- THBS1 (thrombospondin 1): involved in, NAS PMID:9304800
- TPR (translocated promoter region, nuclear basket protein): involved in, IDA PMID:17897941
- TRPV1 (transient receptor potential cation channel subfamily V member 1): involved in, IDA PMID:11226139
- TRPV4 (transient receptor potential cation channel subfamily V member 4): involved in, ISS; IEA
- VCP (valosin containing protein): involved in, IMP PMID:29804830
- YWHAE (tyrosine 3-monooxygenase/tryptophan 5-monooxygenase activation protein epsilon): involved in, IDA PMID:12917326

Genes annotated directly: involved in, IBA (6):
- HSP90AB4P (heat shock protein 90 alpha family class B member 4, pseudogene)
- HSP90AB2P (heat shock protein 90 alpha family class B member 2, pseudogene)
- HSP90AA2P (heat shock protein 90 alpha family class A member 2, pseudogene)
- DNAJA4 (DnaJ heat shock protein family (Hsp40) member A4)
- DNAJA2 (DnaJ heat shock protein family (Hsp40) member A2)
- HSP90AB3P (heat shock protein 90 alpha family class B member 3, pseudogene)

Genes annotated directly: involved in, IEA (5):
EIF2S1, LYN, TRPA1, CXCL10, IRAK1

Shown not to apply (1):
- ZFAND1 (zinc finger AN1-type containing 1): involved in, IMP PMID:29804830

Further genes annotated to more specific terms (4):
HSBP1, HSBP1L1, NUP160, RBBP7
